Organism: Mus musculus
Source: MSigDB 2026.2.Mm, Mammalian Phenotype Ontology

Members (124):
- Aebp1 (AE binding protein 1)
- Afap1 (actin filament associated protein 1)
- Agap2 (ArfGAP with GTPase domain, ankyrin repeat and PH domain 2)
- Ahr (aryl-hydrocarbon receptor)
- Anpep (alanyl aminopeptidase, membrane)
- Apc (APC, WNT signaling pathway regulator)
- Areg (amphiregulin)
- Arhgap5 (Rho GTPase activating protein 5)
- B4galt1 (UDP-Gal:betaGlcNAc beta 1,4- galactosyltransferase, polypeptide 1)
- Bcl2l11 (BCL2 like 11)
- Bhlha15 (basic helix-loop-helix family, member a15)
- Bmf (BCL2 modifying factor)
- Brca1 (breast cancer 1, early onset)
- Brca2 (breast cancer 2, early onset)
- Bsx (brain specific homeobox)
- Cav1 (caveolin 1, caveolae protein)
- Cbl (Cbl proto-oncogene)
- Ccnd1 (cyclin D1)
- Ccne1 (cyclin E1)
- Cd44 (CD44 antigen)
- Cdh3 (cadherin 3)
- Cebpb (CCAAT/enhancer binding protein beta)
- Cebpd (CCAAT/enhancer binding protein delta)
- Chuk (conserved helix-loop-helix ubiquitous kinase)
- Cited1 (Cbp/p300-interacting transactivator with Glu/Asp-rich carboxy-terminal domain 1)
- Crebrf (CREB3 regulatory factor)
- Csf1 (colony stimulating factor 1 (macrophage))
- Csf1r (colony stimulating factor 1 receptor)
- Cuzd1 (CUB and zona pellucida-like domains 1)
- Cyp7b1 (cytochrome P450, family 7, subfamily b, polypeptide 1)
- Ddr1 (discoidin domain receptor family, member 1)
- Dgat1 (diacylglycerol O-acyltransferase 1)
- Edar (ectodysplasin-A receptor)
- Elf5 (E74-like factor 5)
- Erbb3 (erb-b2 receptor tyrosine kinase 3)
- Esr1 (estrogen receptor 1 (alpha))
- Esr2 (estrogen receptor 2 (beta))
- Etv4 (ets variant 4)
- Fgf10 (fibroblast growth factor 10)
- Fgfr2 (fibroblast growth factor receptor 2)
- Fkbp4 (FK506 binding protein 4)
- Foxa1 (forkhead box A1)
- Frmd3 (FERM domain containing 3)
- Gal (galanin and GMAP prepropeptide)
- Gja1 (gap junction protein, alpha 1)
- Gli3 (GLI-Kruppel family member GLI3)
- Gprc6a (G protein-coupled receptor, family C, group 6, member A)
- Gsn (gelsolin)
- Gt(ROSA)26Sor (gene trap ROSA 26, Philippe Soriano)
- Hoxc6 (homeobox C6)
- Hprt1 (hypoxanthine phosphoribosyltransferase 1)
- Hpse (heparanase)
- Hr (Hr, lysine demethylase and nuclear receptor corepressor)
- Hras (Hras proto-oncogene, GTPase)
- Id2 (inhibitor of DNA binding 2)
- Igfbp7 (insulin-like growth factor binding protein 7)
- Il13 (interleukin 13)
- Il4 (interleukin 4)
- Il6 (interleukin 6)
- Il6st (interleukin 6 signal transducer)
- Itga2 (integrin alpha 2)
- Kdm5b (lysine demethylase 5B)
- Kiss1r (KISS1 receptor)
- Lats1 (large tumor suppressor)
- Lbh (limb-bud and heart)
- Lef1 (lymphoid enhancer binding factor 1)
- Lep (leptin)
- Lif (leukemia inhibitory factor)
- Lrp4 (low density lipoprotein receptor-related protein 4)
- Map3k14 (mitogen-activated protein kinase kinase kinase 14)
- Med1 (mediator complex subunit 1)
- Mfge8 (milk fat globule EGF and factor V/VIII domain containing)
- Mir193b (microRNA 193b)
- Mir31 (microRNA 31)
- Mrtfa (myocardin related transcription factor A)
- Msx2 (msh homeobox 2)
- Mtdh (metadherin)
- Mybl1 (Myb proto-oncogene like 1)
- Ncoa1 (nuclear receptor coactivator 1)
- Ncoa3 (nuclear receptor coactivator 3)
- Neat1 (nuclear paraspeckle assembly transcript 1 (non-protein coding))
- Neo1 (neogenin)
- Net1 (neuroepithelial cell transforming gene 1)
- Neurl1a (neuralized E3 ubiquitin protein ligase 1A)
- Nme1 (NME/NM23 nucleoside diphosphate kinase 1)
- Nos2 (nitric oxide synthase 2, inducible)
- Npy4r (neuropeptide Y receptor Y4)
- Nrg1 (neuregulin 1)
- Nrg3 (neuregulin 3)
- Ntn1 (netrin 1)
- Oas2 (2'-5' oligoadenylate synthetase 2)
- Olfm1 (olfactomedin 1)
- Oxt (oxytocin)
- Pax3 (paired box 3)
- Pgr (progesterone receptor)
- Phb1 (prohibitin 1)
- Pin1 (peptidyl-prolyl cis/trans isomerase, NIMA-interacting 1)
- Plg (plasminogen)
- Prl (prolactin)
- Prlr (prolactin receptor)
- Ptprf (protein tyrosine phosphatase receptor type F)
- Pxmp2 (peroxisomal membrane protein 2)
- Rln1 (relaxin 1)
- Rxfp1 (relaxin/insulin-like family peptide receptor 1)
- Sirt1 (sirtuin 1)
- Skil (SKI-like proto-oncogene)
- Slc30a2 (solute carrier family 30 (zinc transporter), member 2)
- Slc30a4 (solute carrier family 30 (zinc transporter), member 4)
- Socs5 (suppressor of cytokine signaling 5)
- Sprn (shadow of prion protein)
- Stat5a (signal transducer and activator of transcription 5A)
- Stat5b (signal transducer and activator of transcription 5B)
- Stat6 (signal transducer and activator of transcription 6)
- Tbx3 (T-box 3)
- Timp3 (tissue inhibitor of metalloproteinase 3)
- Tnfaip3 (tumor necrosis factor, alpha-induced protein 3)
- Tnfrsf11a (tumor necrosis factor receptor superfamily, member 11a, NFKB activator)
- Tnfsf11 (tumor necrosis factor (ligand) superfamily, member 11)
- Trp53 (transformation related protein 53)
- Ttc9 (tetratricopeptide repeat domain 9)
- Ube3a (ubiquitin protein ligase E3A)
- Xdh (xanthine dehydrogenase)
- Xiap (X-linked inhibitor of apoptosis)
- Zfp157 (zinc finger protein 157)

Gene list: MP_ABNORMAL_MAMMARY_GLAND_DEVELOPMENT
aberration in the differentiation of the mammary gland during early embryogenesis or during sexual maturity
Exact source: MP:0000628
